Organism: Homo sapiens
Source: Enrichr library Rummagene transcription factors
Set type: gene sets mined from supplementary tables of open-access papers
Resource: https://rummagene.com/

Genes (11):
- ETS1 (ETS proto-oncogene 1, transcription factor)
- MXI1 (MAX interactor 1, dimerization protein)
- TAF1 (TATA-box binding protein associated factor 1)
- IRF1 (interferon regulatory factor 1)
- SPI1 (Spi-1 proto-oncogene)
- NR2C2 (nuclear receptor subfamily 2 group C member 2)
- USF2 (upstream transcription factor 2, c-fos interacting)
- GATA1 (GATA binding protein 1)
- RUNX3 (RUNX family transcription factor 3)
- TAF1L (TATA-box binding protein associated factor 1 like)
- E2F4 (E2F transcription factor 4)

Gene set: PMC7426400-Data Sheet 1.docx-7-CEBPB CEBPB
Study: PMC7426400
